# FPGT-TNNI3K

Organism: Homo sapiens
Source: miEAA, miRTarBase mature

microRNAs (1):
- hsa-miR-335-5p
